Organism: Rattus norvegicus
Source: Rat Genome Database disease ontology annotations
Evidence codes: ISO sequence orthology; ISS sequence or structural similarity

Genes annotated directly (2):
- Myrf (myelin regulatory factor): ISO PMID:31048900
- Prss56 (serine protease 56): ISO from ClinVar PMID:25741868; ISS from MouseDO

Further genes annotated to more specific terms (3):
- Fus (Fus RNA binding protein)
- Tmem98 (transmembrane protein 98)
- Mfrp (membrane frizzled-related protein)

Disease: nanophthalmos
A microphthalmia that is characterized by a small eye with a short axial length, severe hyperopia, an elevated lens/eye ratio, and a high incidence of angle-closure glaucoma.
Identifier: DOID:0080634
Synonyms: nanophthalmia
Parent terms: is a microphthalmia
Child terms with annotated genes: Nanophthalmos 1 (1); Nanophthalmos 2 (1); Nanophthalmos 4 (2)
